Vestibular nystagmus
Homo sapiens, Human Phenotype Ontology gene annotations

Nystagmus due to disturbance of the vestibular system; eye movements are rhythmic, with slow and fast components.

Identifier: HP:0010542
Parent terms: is a Nystagmus; is a Abnormal cranial nerve physiology

Genes with this phenotype in their diseases (1):
- PRNP (prion protein (Kanno blood group)): Inherited Creutzfeldt-Jakob disease (ORPHA:282166, occasional)
